# TIMP3

Organism: Homo sapiens
Source: miEAA, miRTarBase mature

microRNAs (16):
hsa-let-7e-5p, hsa-miR-21-5p, hsa-miR-222-3p, hsa-miR-16-5p, hsa-miR-335-5p, hsa-miR-181b-5p, hsa-miR-221-3p, hsa-miR-423-5p, hsa-miR-17-5p, hsa-miR-124-3p, hsa-miR-30c-2-3p, hsa-miR-103a-3p, hsa-miR-1-3p, hsa-miR-613, hsa-miR-18b-5p, hsa-miR-17-3p
